RPS19
Homo sapiens, Harmonizome dataset Pathway Commons Protein-Protein Interactions

ribosomal protein S19. Ribosomes, the organelles that catalyze protein synthesis, consist of a small 40S subunit and a large 60S subunit. Together these subunits are composed of 4 RNA species and approximately 80 structurally distinct proteins. This gene encodes a ribosomal protein that is a component of the 40S subunit. The protein belongs to the S19E family of ribosomal proteins. It is located in the cytoplasm. Mutations in this gene cause Diamond-Blackfan anemia (DBA), a constitutional erythroblastopenia characterized by absent or decreased erythroid precursors, in a subset of patients. This suggests a possible extra-ribosomal function for this gene in erythropoietic differentiation and proliferation, in addition to its ribosomal function. Higher expression levels of this gene in some primary colon carcinomas compared to matched normal colon tissues has been observed. As is typical for genes encoding ribosomal proteins, there are multiple processed pseudogenes of this gene dispersed through the genome. [provided by RefSeq, Jul 2008] (NCBI Entrez Gene Database, 6223)

Link: http://www.ncbi.nlm.nih.gov/gene/6223
Set type: interacting protein
Association: protein-protein associations from low-throughput or high-throughput protein-protein interaction data
Measurement: association by data aggregation

Genes (1792):
CHCHD2 ALDH18A1 PDIA6 CNDP2 EIF2S2 PSMD13 PSMB4 CLNS1A CTNND1 CLTB PSMB2 BYSL QKI PGK1 MSH6 LIN7A MAPK8 HUWE1 KRT73 RPS19BP1 GOLGA7 TUBB HSPB1 RFX5 RPS6KA6
H2BC3 KRT6C LIMA1 KRT78 NOMO2 SNRPD1 VSIG8 PPID NAA10 RPL22 PSMC6 SIRT7 EIF4A2 AGRN HSP90B1 DHX8 ILK PRPF8 OXSR1 MEMO1 PRKCD GNAI3 GABARAPL2 SSRP1 MRPL53
POF1B GPC4 RPL35 DAZAP1 MOGS STRBP DSG4 HNRNPC POLDIP2 STRAP ATG3 HEATR1 AP1G2 LRPPRC TRIM21 PSMB1 PLK1 CCT6A MCCC1 CPNE1 TRIM11 RPS5 MRPS31 RFC2 SEC31A
ECPAS PDPK1 XRN2 INTS13 PTK2B NASP CYP2C8 NAT10 SFPQ SRRM1 KRT82 EEF1G NEK9 EIF3CL ALB RPS26 RPL27 DDX5 WIZ UBR4 PPP1CA FLG2 PAXIP1 NPM1 SCRIB
LSM2 ANXA1 PRKCI SEC13 CKAP4 MAGED2 VDAC2 SMURF1 CALR PDIA3 WWP1 PABPN1 TMED1 RPS6 IGHA1 RFC5 CSNK2A1 VPS45 NR2C2 KIF11 SMC1A H1-1 BCAS2 PNP EHD1
CALML5 MYL6 RPS2 NUP133 EIF4B EIF2S3 QARS HSPA4L MLH1 THOC1 PTPN11 CS TNRC6B WAPL STK33 GNL3 PSPC1 P4HB UBE2Q1 APBB1IP PPP1CC PEBP1 SEPTIN9 SRRM2 PKP1
ASNS PYCR2 CNOT1 POLR1F RAVER1 CAPZA1 CKAP5 C1QBP CPNE3 IPO7 RPL10 VPS35 EXOSC3 SNRPB AP2A2 COPG1 PINX1 FLII RPS9 U2AF1 DDR1 ATXN2L ACTBL2 PACS1 KRT17
CHD8 SART1 KRT8 YWHAE TRPV4 ALDH8A1 UBAP2L SRSF6 NUP107 TIAL1 TPR BABAM1 RPL27A TBL2 ARFGEF2 ADNP EIF4H ENO1 BCKDHA VCL H2AC6 CPSF2 SIK2 PFN1 FAF1
RBM45 GSTK1 RPS6KA4 MSI2 RPS14 EPDR1 HSD17B10 YTHDC2 SMC2 NCAPG ZRANB2 CBR3 H1-5 CYP4Z2P PPM1B CUL3 YES1 SURF4 CBL RBM10 TUBG1 IST1 RFC1 RPS6KA1 MCM4
YBX3 NSUN5 RPL15 EGFR DYNC1H1 CC2D1A DYNC2H1 HNRNPAB NME1 ACTC1 PES1 GMPS NUP88 H2AC12 POLR1C BUB1 TRIM28 EEF1A1P5 HIP1R SACK1H TARS1 ALDOC HSP90AB1 GNB1L SNUPN
RDX PRDX4 PPM1A CALM1 ACTR3 RPS15A DSC1 SRRT TEX10 HNRNPL TMEM160 LGALS7B MLKL ANP32A SNRNP70 DST DHX36 DYNC1LI1 COASY ALDOA RPL10A ZC3HAV1 KRT35 TUBA1B PYGL
RPS17 EIF2AK2 EEFSEC SUGT1 RPS29 GCN1 RAD21 HNRNPM EIF5A MDH2 GARS1 MTA2 PHB2 VDAC1 MCM7 DLST SPTLC1 PPP1CB BUB1B ABCF1 STAG1 PSMD6 PSMD12 OTUB1 RIF1
LMNA ACTR1A RPL3 MIF UBB CMAS ACIN1 FERMT3 INTS12 BMP2K ANXA7 UBC AP2M1 TUBA4A LDLRAP1 ARRB2 RNF2 ARNT INTS3 API5 SAMHD1 PARP4 LARP1 CLTC NUP205
RAB5C EIF3K H1-10 TXN PTGS2 IARS1 SNRPD2 PDHA1 NUDT21 ECH1 DDX39A POLR2A DDX21 RAP2C SPIN1 MARK1 CSTF3 RAE1 KRT7 DEPDC7 SF1 AZGP1 BOLA2 HPRT1 MDM2
ARL2 ROCK2 MYH9 SEC24B NHERF1 HSPA12A DNAJA1 PRDX2 FERMT2 PRKRA JUP PGM3 CAMK1D DIMT1 PTCD3 PFKFB3 CDC27 DHX9 DNAJC7 PDE4D PPT1 DDX3X RTRAF KYAT3 TIMM44
FLNC SDCBP CDC23 SCYL2 ARHGEF6 RBM15 WDR18 TAOK1 TCP1 NDUFS3 CIRBP MRPS27 SF3B4 DNM2 KRT31 DCPH1 DCD LCK EFTUD2 TRAPPC3 CHCHD3 NXF1 PSMC5 AQR COX6C
H2AC14 NR2F6 ARHGEF1 ARAP1 PFN2 RANBP2 ACSM3 CD4 MYL12B PPP2R1B ACTG1 YTHDF2 AP2A1 GSTP1 CAPNS1 HNRNPH2 CDK5 MCM2 RPS10 PYCR1 EMD RPL13A EIF3I MAX RSL1D1
CTSA DMAP1 RAB35 PUS1 GTF3C3 ANXA2 SLC25A1 PARP1 NUP93 S100A8 DIS3 DCTN1 DRG1 NUDC H2BC18 SNAP29 KRT80 CUL5 DHX29 TOMM34 RPL36 CHERP KIFBP RBM4 CENPF
HNRNPUL1 HDHD5 LGALS1 MRPL12 RBMX ARCN1 SRP14 KPNA2 MVP KHSRP MYL1 MACROD1 IDS DDX46 SLC25A5 XRCC6 CKB HEBP2 CDK1 NAPA SLC25A22 WDR77 NDUFB4 EEF1A2 CHD1L
SNRPB2 IGHG2 RAC1 PSMA4 DOK7 NCBP1 RPL4 GOT1 UBR5 FNTA NTPCR SNRNP200 EIF3E ATP5PO FBXO22 CCT2 DECR1 NUDT1 PMVK ACAT1 SGPL1 EZR IDH1 LDHAL6A FYTTD1
MAP4 PCNA HNRNPH1 PSMD3 DSC2 F7 PCBP1 SIN3A NSUN2 YWHAH RPL26L1 PKLR FNIP1 RPL35A PRKAG2 EIF4E FGF2 UBE2N SUPV3L1 SMARCC1 SRSF4 LSM3 KIF2A WEE1 LMNB1
U2AF2 PTPN23 YY1 ACTN1 SDHB IPO5 HNRNPUL2 YWHAQ SLC2A1 ATAD3A RPS11 ENO2 SSBP1 WDR36 SMARCA2 SYNE1 SRSF2 ARPC3 EXOC4 CRK SRSF3 ARF1 RPL29 SERBP1 ACOT8
NUP37 RPA1 SPTBN1 RAB7A HSP90AA1 CCNT1 STMN1 HMGB1 EEF2 UBL4A DYNC1I2 CORO1C TTLL12 G3BP1 RARS1 EPN1 H2AX TTBK2 NCAPH KMT2D HTATSF1 RCOR1 PIK3R2 KRT5 ADAMTSL4
TUBB6 DYNLL1 GH1 KIF2C GNB1 RRP12 ITCH DUT KIF21A MRE11 LYPLA1 EIF3C IDH2 SFXN1 TCEAL1 H3-3A MRPL17 SART3 EIF3L THOC2 H2BC12L GTPBP4 TUBA1C HBG2 C18orf32
SNRPG CSTB RAB11FIP5 SNRPC MAPRE1 COPA EBNA1BP2 NFKB2 CYFIP2 MTHFD1 RPSA SMARCC2 MTREX SKIC8 AFG2B DDA1 NAT1 WASF1 XPO5 GPRC5A RPL38 SEC31B RPL30 PABPC1 TRIM25
LAS1L APOE ARF5 IQGAP1 SMC3 PPIH CPSF3 TSR1 TAGLN2 ACTN4 STX7 TUFM CTTN SRP9 VPS33B EXOC5 FUBP1 SMARCB1 TTK USP39 ALDH3A2 RPS13 SRSF1 ATG16L1 KARS1
ACAA1 NUP153 H2AC13 TMED10 RPL31 FTO AFG2A TAB1 H2BC7 RALY OPA1 LDHB SRSF11 ABAT PRPF3 MED4 RPL8 NCAPD2 PFKP ESYT1 PLCB3 SYNCRIP HYOU1 MET DDX6
HNF4A TANK AARS1 IQGAP3 LGMN KRT75 RPL13AP3 GOLGB1 GPC6 KBTBD6 RCN2 STK10 AURKA NUP214 INPPL1 ZYX ACAD9 HSPA8 GRPEL1 RPL24 COPRS NCOR1 TMOD3 PKN2 GRB2
MRTO4 POLR2E CCNB1 NUAK1 MYC MAMDC2 HADHA VAPA FN1 ERLIN1 CDK12 SRM KPNB1 PABPC3 ACP1 YWHAG GOLGA2 LEO1 H3C2 CTNNA1 H2BC13 TUBGCP3 NOP10 PCCB NUP210
ARRB1 FAM91A1 SEC22B CAPG HSPA9 PRP4K PIGK MRPS22 RCC2 HNRNPDL HSPA6 SNW1 PKP3 RPL7 FASN DARS1 EIF5B PARVB IGHM PSMC2 TTC9C PAK5 SEPTIN7 RPL6 PLEK2
BTAF1 NBR1 ARPC5L RPS18 RBM34 PPA1 WDR62 H2AC25 CCT7 GTF2I RBBP6 ACO2 DHX57 XPO1 PDHB PSMC1 AP2S1 NELFB S100A16 DNM1L RRP1 NFIC PHKA2 IGF2BP2 SMN2
COPG2 PFKL TNPO1 NIP7 VCP BCLAF1 RPL34 VRK1 SEH1L AHSA1 MCM5 UBE2NL KRT4 ACTA2 MAP3K1 BZW2 CAMK1 KRT14 PCF11 CPSF7 FAM120A RPS7 MSH2 DTD1 AP3B1
TARDBP KRT19 APOBEC3B PLOD3 PDIA4 MSN AGO2 CDK9 HEBP1 TUBB4A CDK3 CHMP4B GABARAPL1 COL8A1 TUBB4B S100A7 KIF27 CAPRIN1 RFC3 TRIP13 MED14 HACD3 EIF3M CHMP2A ATP2A2
DNAJC10 RPL11 PLEC UBA5 CSNK2B CTSH RPL19 GRWD1 H2BC12 TRA2A MACROH2A1 EXOC7 BRD8 PCBD1 NIPSNAP2 ACLY PSMD11 VIM KRT85 RPL14 TOX4 MYO1B FLOT1 MTPN IPO9
ZNFX1 FANCI TF MAPK1 PHGDH FBL PCCA CAT DAP3 NEDD4 SNRPA1 DDX18 ESD CHD7 DLD NUP160 MEX3C MRPL43 H2AJ RPL18A MRRF SRSF5 LARP4B GNA14 H2AC21
WDR45B USP9X CRKL RPL7A NQO2 H2AC19 ORC2 SAG SNX3 KHDRBS1 NDUFA2 KEAP1 AZI2 FARSB FSCN1 SERPINB13 PCMT1 CDC5L YAE1 NIPSNAP1 MDN1 ANK2 RPS20 SERPINB2 TRIM45
EXOSC9 BLM PDCD10 NONO SLC25A3 EIF2S1 MORF4L1 DIAPH3 LRP11 HNRNPU RPL37A RPS6KA3 NQO1 TMC1 RACGAP1 PGGT1B SET HSP90AA2P SRPK1 SRP54 NME2 AHNAK CNP YWHAZ CHEK1
KRT24 H2BC14 PRPF40A FARSA RCC1 SEPTIN11 ULK3 PSMB5 ETFA WDR11 TUBB1 TRIP12 SEC24A STOM ACTL6A PPP3CB MOB1A PRPF4 HRNR LGALS3BP TKT CHLSN RBBP7 CSK SDC3
H2AC7 EIF1AX AIMP1 ASAH1 SARS1 PPIL1 CYFIP1 KRT18 RPL18 RPL23A LANCL1 PPP2R2D ANLN GSK3A EIF4G1 NOM1 DPF2 CAPZB CPSF1 SMC4 ATG7 BLVRB WDR26 MSH5 ATIC
HNRNPF SERPINB3 CD81 STIP1 CD2AP HSPE1 LIMS1 NUCLEOLIN STT3B NAA38 PIP SLC25A6 PRPF6 MAP1B G6PD BUB3 TBL1XR1 RAB33B MARK4 MBNL1 SERPINB12 AAMP TTN DNAJC13 VHL
PSMA1 HSPA1B LRRC40 RPS4X PRMT5 PRKDC APRT TICAM2 BCAP31 NIF3L1 MAD1L1 LARS1 FEN1 H2AC4 TUBB3 STK4 CSNK1A1 H2BC5 AP1B1 MYOCD DKC1 ARID1A MYL12A AP3B2 BCL2L2-PABPN1
SEC11C SRP72 CCT3 COXFA4 GEMIN5 AGO3 GABARAP FER PFDN2 RAN SMAP1 SF3A1 PUM2 ALDH9A1 PSMA7 RPL23 PRKCA RRBP1 EPS15L1 H1-3 HNRNPH3 HSPA4 BZW1 APOB RPS3A
PSMA2 IMMT RBM17 STAT1 POU5F1 LRRC47 APP ARG1 HSD17B4 UBE2M NFX1 SNRPE SRP19 LDHA INTS1 YBX1 RPA3 CSN2 NEDD1 HBA2 POTEE UCK2 RPL5 RPLP0 ITGB1
RTCB RACK1 C5AR1 PYM1 CTPS1 GSK3B CDK13 PUM1 UGDH PFKM HNRNPR MMS19 PRDX3 RAP2B MAP2K3 SEC24C KDM1A GYS1 DNMT1 PLRG1 RBM28 PGAM2 PAK1 THOC6 NACA
TMX1 EIF2A PCK2 TP53 TBK1 RPS24 MBD3 PRDX1 AMPD1 NR2F2 CAPZA2 PRKAA1 MRPS23 NELFCD YWHAB TNIK LRRC15 CTSD TAF15 SEC23B PKM SFN GATAD2A SRSF7 ILF3
DDX42 EPPK1 ATP5F1A RPN1 FAU SDHA FKBP4 H2AC20 ILF2 ARR3 USP7 THRAP3 PHF5A MYH10 ACADM PIK3C2A SLIRP TALDO1 KRT1 POLR2H COPB1 MARS1 NAP1L4 FTSJ3 MAP3K7
SKIC3 G3BP2 NIPBL APEX1 STBD1 GALK1 FLCN EPS8L2 KTI12 TNPO2 AGO1 IK DDB1 MYO1D CDSN LUC7L2 RBBP5 PSMB6 PRXL2A LYPLA2 PSMA3 SNU13 COPB2 UBE2L3 SRSF9
EIF2B4 CAPN1 RPL36AL RPS15 SMCHD1 PRKAR2A PSMD4 TIA1 DAGLB RAB15 PRKAA2 CLTCL1 ITGA5 IGF2R CDK4 AURKB ZNF638 RANBP1 PPIA PAICS ATP5MG HMGA1 ARHGEF2 H4C6 TOP1
WASF2 PSME3 TFG AFDN PICALM KIDINS220 TOR1AIP1 SF3B1 EXOC3 PCM1 RPS16 IGF2BP3 CANX AIFM1 CLIC1 DPM3 MYCBP2 VDAC3 ARHGEF12 MORF4L2 SIK3 ACTG2 PDCD6 EXOC1 MCM6
FLNB TXNDC11 PUF60 DHRS2 MARK3 LRWD1 ITSN2 HNRNPA2B1 GPI GTF3C1 LYAR SENP3 TCERG1 CSNK1A1L AAK1 YME1L1 RPS12 CAMK2G TPM1 NACC1 RBM39 PRKN PRPF39 EPRS1 KRT77
WDR5 CCAR1 DYNC1LI2 RPN2 PSMA6 COPS6 SLC25A11 H2BC21 BRIX1 MOV10 CLTA POGZ YBEY EEF1A1 STK3 DIAPH1 ANKHD1 DDX39B RPS8 H1-2 UBE3C GTF2B SPIN3 RPS27L SPCS3
CDK2 DIDO1 SMARCA5 SYMPK MAP2K7 PBRM1 HSPA1L RPL10L PSMA5 EWSR1 H2BC11 SRPK2 TUBGCP2 TUBA1A IRGQ CSNK2A2 GFAP ARHGAP1 H3C15 SHOC2 NDUFS1 PABPC4 LRRK2 RPS25 MAPK14
KRT9 SF3A3 HSPH1 CHD3 AFG3L2 CDC16 ANXA6 CSTA EXOSC10 SRP68 MAGEB2 IGF2BP1 TNK1 RBM14 LYZ SPR HNRNPA1 FHOD1 SCAP MARK2 PIN4 TYMS HBG1 COPS5 KRT71
GSN IGKC U2SURP RAP1B NFKB1 SUGP1 XRCC5 KRT2 NAP1L1 OLA1 CYCS UTRN POLR1B ABCD3 RO60 CHD4 TBC1D2B ATG4B LAMB2 MAP3K14 ZNF346 PLS3 SHC1 RBBP4 FAM151B
PRKAB2 TCOF1 HLTF IRS4 RCBTB1 SNRNP27 PTGES3 FLNA EXOSC6 SF3B3 PDCD6IP ERH KRT33B MCCC2 PIK3R4 STON2 ANKFY1 CDK7 GTF3C2 HP1BP3 TOP2A RPLP1 VARS1 PKN1 EIF4A1
ARPC4 DSG1 HADHB VAMP8 WDR1 NAA15 RPL26 SNRPD3 RPL36A DDOST UNC80 RPTN SLFN5 PAK4 UBE2O EIF5A2 CHUK UTP18 ETF1 DSP DHX30 PPP2R1A SHROOM3 ORC3 ATP5F1B
NSMAF H2BC15 SUB1 RPS23 TGM1 HBZ RANGAP1 PLOD1 EIF4G2 ATP5F1C NSDHL EPS15 PDLIM7 RPS27A HMGB2 YARS1 MYO18A MYBBP1A POLD1 PNN DBN1 DOCK1 SLC3A2 PCBP2 SPINDOC
GUCY2F RPL21 MPP2 PAN2 SMARCA4 CFL1 HIRA EIF5 EIF6 CPSF4 UPF2 IMPDH2 GTF3C4 STK38 GAPDH DLAT ATRX MTHFD2 RPL12 PSMD5 RPS3 PI4KA TGM3 TBKBP1 TPI1
ANXA4 DGAT2L7P SMARCAD1 EPB41L3 EIF4G3 EIF3G RPL32 SNRPF RPL13 DGKE HK1 CDKN2AIP RPS21 CSE1L AP3D1 STAT5B PSMC4 EXOC2 ATP6V1G2 DDX17 ARF4 ENAH FERMT1 KIF4A DDX19B
SLC25A4 GM2A CCT5 NUP155 FUS TRAP1 TSLIG3A SEC11A HK2 RIOK1 KRT6B BAZ1A NUMA1 SF3B2 CAND1 RPS27 IGKV1-5 H2BC17 ANKRD17 HSPA7 HSPD1 PRKAG1 VCAM1 TFRC ATM
HDAC1 PRKACA RUVBL1 ANP32B NPEPPS KRT13 PGM2 RBM4B S100A11 ACTR2 NOLC1 RAD50 NUP188 CUL1 RING1 HIP1 XPO6 SUPT16H VASP ABCE1 WBP2 DDX20 DNAJB1 DCAF1 ATP5ME
UNC45A NSF WDR33 VTN DDX19A KRT16 HBS1L ALDH2 MME ITGA4 PRPF38B ANAPC1 CCT4 ACOX1 DDX23 PIM1 PRPF19 TSG101 GYG1 KRT6A GEMIN4 PRKCSH HELLS AP2B1 HDAC6
ICAM1 HNRNPD PSMD9 CAVIN1 MRPS28 AK2 NOC3L NOP56 SQSTM1 IGSF8 PYGB DDX24 TAF12 EIF1B PAIP2 EEF1B2 LETM2 NCOR2 POTEF DOK1 ABCF3 PURA FKBP1A DGKZ KRT10
ELAVL1 ATR TNK2 HDAC2 SPTAN1 RBM3 SERPINH1 PTBP1 HNRNPA3 TIMM50 SPCS1 MYO1C PHB1 RFC4 H1-4 VTA1 MATR3 PPP2R2B NOP2 PPP2CA AGL AKR7A2 ACTA1 RUVBL2 RPS4Y1
CHTOP PPL CARM1 MELK H3-4 BSN UCHL5 ADAR SETX EEA1 RAB1A CAMKK2 DDX41 HDLBP PWP1 ZNF326 RANBP6 TAF9 ALYREF HNRNPA0 WWP2 KRT76 NCLN DHX16 TP53BP1
SSR4 ACTB DDX1 BCL7C KCNAB1 CDC73 PARVA SHMT2 RAB39A STAU1 PSMC3 PSMD2 TUBGCP4 ACTR1B TSR2 EHD4 COPS3 QPCT PGAM5 PRMT1 UBL5 TFAM RPLP2 POLR2C INPP4B
DOCK2 CLP1 CCT8 EIF3B SAR1B SMARCD1 ARHGAP21 TRUB1 LBR EIF3A EIF2AK4 RPL28 TLN1 COPE PAFAH1B3 SMARCE1 KPNA1 KLB SND1 AHCY NIBAN2 GANAB PSMD1 CEP250 USP34
NKTR EIF3H TMPO RPS6KB2 CAD UBA52 SNRNP40 FIP1L1 POLE HNRNPK CNBP IKBKE NDC80 TWF1 RPL17 EIF3F LONP1 EEF1D EIF4EBP3 NCOA7 USP11 CPSF6 RAB10 SEC23A ETV6
EIF4A3 SRSF10 SMAD6 MAP3K11 GNAI2 NBN ACSL5 PIN1 MLEC PRDX6 SUPT4H1 MRPL19 KRT3 RPS28 ARHGAP17 RAD18 GATAD2B PDXK NUF2 GLRX3 RAD52 METTL13 TUBB2A GULP1 SMURF2
POT1 MYL4 TMED2 CAMK2D MACF1 GSDME MCM3 CACYBP ARHGEF11 KYNU ITGB4 COQ8A MAP2K2 H2BC9 PRRC2C SNRPA UPF1 LRRC59 EIF3D TUT4 SYK GSPT1 GART TBC1D15 USP48
TENM3 FIS1 TMED7 KRT15 SPCS2 GP1BB DCTN2 RAC2 SSB PRKAB1 CALCOCO2 MRPS35 IGHG1 ACACA HBE1 MYO15B SERPINB4 PPP1R12A TMED9 PRPH RBMXL2 GAK POLR1A EDC4 OBSL1
TUBA3E AIMP2 RBMS1 PELP1 CBX3 TUBA8 FUBP3 KTN1 H2BC26 POTEKP TUBA3C VPS4A SRI HSPA5 DHX15 AGFG1 S100A9
